# single-stranded RNA binding

Organism: Rattus norvegicus
Source: Gene Ontology annotations
Aspect: molecular function
Evidence codes: IBA biological aspect of ancestor; IDA direct assay; IEA electronic annotation; ISO sequence orthology; ISS sequence or structural similarity

Binding to single-stranded RNA.

Genes annotated directly (13):
- Strbp (spermatid perinuclear RNA binding protein): enables, IBA; ISO
- Hnrnpa1 (heterogeneous nuclear ribonucleoprotein A1): enables, IDA PMID:7727389
- Rbm10 (RNA binding motif protein 10): enables, IDA PMID:8760884
- Tsnax (translin-associated factor X): enables, ISS; IEA; ISO
- Anxa1 (annexin A1): contributes to, IDA PMID:10548514
- Khdrbs3 (KH RNA binding domain containing, signal transduction associated 3): enables, IDA PMID:11118435
- Rbmx (RNA binding motif protein, X-linked): enables, IDA PMID:19282290
- Thra (thyroid hormone receptor alpha): enables, IDA PMID:16356627; ISO
- Ago2 (argonaute RISC catalytic component 2): enables, IBA; ISO
- Rbfox2 (RNA binding fox-1 homolog 2): enables, IDA PMID:35641779
- Ddx60 (DEXD/H-box helicase 60): enables, IBA; ISO
- Lactb2 (lactamase, beta 2): enables, ISS; IBA; IEA; ISO
- Cnbp (CCHC-type zinc finger, nucleic acid binding protein): enables, IDA PMID:7788528; IBA

Genes annotated directly: enables, IBA; IEA; ISO (5):
- Ifih1 (interferon induced with helicase C domain 1)
- Endov (endonuclease V)
- Dhx58 (DEXH-box helicase 58)
- Ago3 (argonaute RISC catalytic component 3)
- Ago4 (argonaute RISC component 4)

Genes annotated directly: enables, IEA; ISO (11):
- Ago1 (argonaute RISC component 1)
- Cbx4 (chromobox 4)
- Cbx6 (chromobox 6)
- Dhx9 (DExH-box helicase 9)
- Lonp1 (lon peptidase 1, mitochondrial)
- Lsm14a (LSM14A mRNA processing body assembly factor)
- Msi1 (musashi RNA-binding protein 1)
- Msi2 (musashi RNA-binding protein 2)
- Piwil1 (piwi-like RNA-mediated gene silencing 1)
- Rig1 (RNA sensor RIG-1)
- Tlr7 (toll-like receptor 7)

Genes annotated directly: enables, IBA (8):
Exosc10, Ilf3, LOC134478918, Rbm11, Rbm7, Zcchc13, Zfr, Zfr2

Genes annotated directly: enables, ISO (14):
Aqr, Cbx7, Cbx8, Ddx11, Dlx2, Hmgb1, Hnrnpu, Mir181c, Mir9-1, Mir9-2, Mir9-3, Snrpc, Tlr8, Tsn

Genes annotated directly: enables, ISS; ISO (4):
Jmjd6 Hnrnpf Ighmbp2 A1cf

Further genes annotated to more specific terms (42):
Atxn1, Cirbp, Cpeb2, Dazap1, Ddx1, Ddx3x, Dis3l2, Eif4a3, Elavl4, Fmr1, Fxr1, Hnrnpc, Hnrnpdl, Ikzf1, Khdrbs1, Khdrbs2, Larp4, Mcrs1, Pabpc1, Pabpc1l, Pabpc1l2a, Pabpc1l2b, Pabpc2, Pabpc4, Pabpc5,
Pabpc6, Pabpn1, Pabpn1l, Patl1, Pnpt1, Ppie, Pus1, Rbms1, Rbms2, Rbms3, Rps7, Sra1, Ssb, Ssbl1, Syncrip, Tra2b, Zc3h14

Identifier: GO:0003727
Synonyms: ssRNA binding
Parent terms: is a RNA binding
Child terms with annotated genes: steroid receptor RNA activator RNA binding (3); poly-pyrimidine tract binding (23); RNA strand annealing activity (4); poly-purine tract binding (32)
